# PMC8335898-12864 2021 7904 MOESM12 ESM.xlsx-up Fts3 Vs Fs3-Unnamed 33

Organism: Homo sapiens
Source: Enrichr library Rummagene signatures
Set type: gene sets mined from supplementary tables of open-access papers
Resource: https://rummagene.com/

Labelled up (44):
- NEURL1 (neuralized E3 ubiquitin protein ligase 1)
- KAT6B (lysine acetyltransferase 6B)
- PTBP3 (polypyrimidine tract binding protein 3)
- OTULIN (OTU deubiquitinase with linear linkage specificity)
- LIMA1 (LIM domain and actin binding 1)
- NR1I2 (nuclear receptor subfamily 1 group I member 2)
- GAPDH (glyceraldehyde-3-phosphate dehydrogenase)
- MSRB1 (methionine sulfoxide reductase B1)
- ANGPT1 (angiopoietin 1)
- ACTB (actin beta)
- KMT2E (lysine methyltransferase 2E (inactive))
- SAT1 (spermidine/spermine N1-acetyltransferase 1)
- FOXO3 (forkhead box O3)
- DDX3Y (DEAD-box helicase 3 Y-linked)
- TPT1P8 (TPT1 pseudogene 8)
- RPSA2 (ribosomal protein SA 2)
- ABCG2 (ATP binding cassette subfamily G member 2 (JR blood group))
- PPP4R3A (protein phosphatase 4 regulatory subunit 3A)
- SMARCA5 (SNF2 related chromatin remodeling ATPase 5)
- PRRC2C (proline rich coiled-coil 2C)
- SRSF4 (serine and arginine rich splicing factor 4)
- PBRM1 (polybromo 1)
- GPANK1 (G-patch domain and ankyrin repeats 1)
- RPS4X (ribosomal protein S4 X-linked)
- GCN1 (GCN1 activator of EIF2AK4)
- SON (SON DNA and RNA binding protein)
- SCAF11 (SR-related CTD associated factor 11)
- TRIM50 (tripartite motif containing 50)
- BRD2 (bromodomain containing 2)
- EIF4G1 (eukaryotic translation initiation factor 4 gamma 1)
- CHD1 (chromodomain helicase DNA binding protein 1)
- MINK1 (misshapen like kinase 1)
- WAPL (WAPL cohesin release factor)
- NCOA2 (nuclear receptor coactivator 2)
- TRAFD1 (TRAF-type zinc finger domain containing 1)
- HSPD1 (heat shock protein family D (Hsp60) member 1)
- DHX16 (DEAH-box helicase 16)
- TPT1 (tumor protein, translationally-controlled 1)
- RPSA (ribosomal protein SA)
- ZBED6 (zinc finger BED-type containing 6)
- ARHGEF2 (Rho/Rac guanine nucleotide exchange factor 2)
- ZBTB18 (zinc finger and BTB domain containing 18)
- CNPY3 (canopy FGF signaling regulator 3)
- GSE1 (Gse1 coiled-coil protein)

Study: PMC8335898
